Phenotype: abnormal spatial working memory
Species: Rattus norvegicus
Database: Rat Genome Database, Mammalian Phenotype annotations
Description: anomaly in the ability to spontaneously process spatial location information in order to navigate or perform other behavior using such location cues, without previous encounters or training at that location
Identifier: MP:0008428
Synonyms: abnormal SWM
Parent terms: is a abnormal learning/memory/conditioning
Child terms with annotated genes: impaired spatial working memory (1)

Genes whose perturbation gives this phenotype (2):
- Bscl2 (BSCL2 lipid droplet biogenesis associated, seipin): PMID:25934999
- Nrg1 (neuregulin 1): PMID:23098760

Further genes annotated to more specific terms (1):
Dmd
